Organism: Homo sapiens
Source: miEAA, NPInter precursor

microRNAs (4):
hsa-mir-210, hsa-mir-30c-1, hsa-mir-421, hsa-mir-451a

microRNA set: NONHSAG010522
